TG(20:1(11Z)/18:4(6Z,9Z,12Z,15Z)/20:5(5Z,8Z,11Z,14Z,17Z))
Homo sapiens, Harmonizome dataset HMDB Metabolites of Enzymes

Link: http://www.hmdb.ca/metabolites/HMDB50771
Set type: metabolite
Association: protein-metabolite associations by manual literature curation
Measurement: association by literature curation

Genes (34):
CPT1A, CPT1B, LIPC, LPL, APOE, LIPG, PNPLA3, DGAT1, LIPF, MOGAT3, P4HB, PNLIP, PNLIPRP2, CEL, CES1, PNPLA4, APOB, DGAT2, PLB1, LIPE, CETP, CPT2, CD36, LIPA, SLC27A1,
APOA5, MTTP, MOGAT1, APOA1, MGLL, PNLIPRP1, APOC3, MOGAT2, APOA4
